Organism: Homo sapiens
Source: Enrichr library Orphanet Augmented 2021
Set type: genes associated with a disease
Resource: http://www.orphadata.org/

Genes (102):
ADAMTS1, ADAMTS12, ADAMTS7, ADAMTS9, ADAMTSL1, ADGRA2, ADGRL2, ADGRL4, AEBP1, AKAP12, ANGPTL2, ANK2, BGN, C1QTNF5, CACHD1, CACNA2D1, CALD1, CDH11, CDO1, CLIP3, COL11A1, COL1A2, COL3A1, COL4A1, COL4A2,
COL5A1, COL5A2, COL6A1, COL6A2, CORO2B, CRMP1, DCHS1, DCLK2, DDR2, DKK3, DPYSL3, EDIL3, EDNRA, FAM171A1, FAT4, FBN1, FBXL7, FGFR1, FHL1, FLNC, FRZB, FSTL1, GJA1, IGFBP5, JAM3,
JCAD, KCNT2, KDR, KIRREL1, LAMA2, LDB2, LMOD1, LRCH2, MAGED4, MAP1B, MFAP4, MMP2, MPDZ, NACAD, NAV1, NES, NID1, NID2, NTM, NUAK1, NYNRIN, PABPC5, PCDH18, PCDHB15, PCDHGB7,
PDGFRA, PDGFRB, PDZRN3, PHLDB1, PLPPR4, POSTN, PRKG1, PTN, PTPRD, RAMP2, RUNX1T1, SEMA6D, SFRP1, SLIT2, SMARCA1, SPARC, TCEAL7, TEK, THY1, TMEM47, TRO, TRPC4, TSPAN11, TTC28, TUB,
ZNF423, ZNF521

Gene set: Cerebrofacioarticular syndrome ORPHA:314679
